PMC3509712 F1
Homo sapiens, Enrichr library PFOCR Pathways 2023

Study: PMC3509712
Set type: genes read from a pathway figure of a published paper
Resource: https://pfocr.wikipathways.org/

Genes (17):
ELK1, FADD, FOS, GRB2, IRF1, IRF9, JAK1, JAK2, LAT, LCK, MTOR, PDK1, SRF, STAT2, TNF, TRAF6, ZAP70
